# regulation of cell motility

Organism: Danio rerio
Source: Gene Ontology annotations
Aspect: biological process
Evidence codes: IEA electronic annotation; IGI genetic interaction; IMP mutant phenotype

Any process that modulates the frequency, rate or extent of cell motility.

Genes annotated directly (4):
- abl2 (ABL proto-oncogene 2, non-receptor tyrosine kinase): involved in, IEA
- ccdc125 (coiled-coil domain containing 125): involved in, IEA
- dnd1 (DND microRNA-mediated repression inhibitor 1): acts upstream of or within, IGI with ZFIN:ZDB-MRPHLNO-050413-1, ZFIN:ZDB-MRPHLNO-120823-1, ZFIN:ZDB-MRPHLNO-120823-2, ZFIN:ZDB-MRPHLNO-120823-3 PMID:22705393; IMP PMID:22705393
- mylka (myosin, light chain kinase a): acts upstream of or within, IGI with ZFIN:ZDB-MRPHLNO-050413-1, ZFIN:ZDB-MRPHLNO-120823-1, ZFIN:ZDB-MRPHLNO-120823-2, ZFIN:ZDB-MRPHLNO-120823-3 PMID:22705393

Further genes annotated to more specific terms (166):
abl1, adam8b, akt3b, amot, amotl1, amotl2a, amotl2b, anos1a, anos1b, ap1ar, apela, arhgap4b, arhgef39, arpin, asap1a, asap1b, bcl6aa, c3a.1, ccdc25, ccl25b, ccl33.3, ccl39.2, ccn1, ccn1l2, cfap20,
cfap206, cftr, churc1, cngk, cnn2, csf1ra, csf1rb, cxcr3.1, dock8, dpysl2b, egfl6, elp5, elp6, f3b, fgf16, fgf17, fgf19, fgf1a, fgf3, fgf8a, fgf8b, fignl2, flt4, foxj1a, gata3,
gle1, gnb1a, gpr183a, hace1, hmox1a, il6r, inpp5d, inppl1a, kdr, kdrl, kif26ab, kita, kitb, klf6a, lama2, lama3, lama5, lbx2, lef1, llgl2, lmln, lrch1, lta, ltb4r2a, mdga2a,
meak7, mfrp, miip, mt2, myd88, nexmifa, nkd1, npas4l, nrp1a, nsmfa, nsmfb, pdgfaa, pdgfbb, pdgfc, pdgfrb, peak1, phf8, pik3cg, plvapb, plxna1a, plxna2, plxna3, plxna4, plxnb1a, plxnb3,
plxnc1, ppp2r3a, prcp, prox1a, ptk2ba, ptpn6, rap2aa, rap2ab, reck, ripor2, robo4, s1pr1, s1pr2, s1pr3b, sack1ha, sack1hb, sema3aa, sema3ab, sema3b, sema3c, sema3d, sema3e, sema4aa, sema4ab, sema4d,
sema4e, sema4f, sema4gb, sema5a, sema5ba, sema6d, sema7a, shtn1, si:ch211-113g11.6, si:ch211-167j9.5, si:ch211-215c18.3, si:ch211-241e1.3, si:dkey-49n23.1, si:rp71-17i16.5, slka, slkb, smad5, spns2, srgap1a, srgap2, srgap3, srpx2, sst1.2, sst6.2, stk24b,
stk39, syk, tacr2, tek, thy1, tlr2, tmem201, tmsb, tnfrsf19, ttll6, vegfaa, zbtb16a, zbtb16b, zgc:153759, zmp:0000000936, znf703

Identifier: GO:2000145
Synonyms: regulation of cell locomotion; regulation of movement of a cell
Parent terms: is a regulation of locomotion; is a regulation of cellular process
Regulates: regulates cell motility
Child terms with annotated genes: regulation of cell migration (157); regulation of cilium-dependent cell motility (7); negative regulation of cell motility (29); positive regulation of cell motility (79)
